Organism: Homo sapiens
Source: DSigDB
Evidence: Therapeutic Target Database

Inhibitor (4):
OXTR, AVPR2, AVPR1B, AVPR1A

Compound: CHEMBL375187
